# GO0008612 peptidyl lysine modification to hypusine

Organism: Mus musculus
Source: miEAA, miRWalk GO mature

microRNAs (2):
mmu-miR-541-5p mmu-miR-149-5p
